microRNA: gga-miR-15c-3p
Species: Gallus gallus
Database: miRDB v6.0
Method: targets predicted by MirTarget, scored from 50 to 100; a score above 80 is most likely real

Predicted targets, score 80 to 90 (9):
ACVR1C, IMPAD1, KDM4C, LOC101749460, PCDH17, SCP2, SMARCE1, TMEM200A, TMEM86A

Predicted targets, score 90 to 100 (4):
BCL11A, RGS17, RPL37, STRBP

Transcript models since retired from RefSeq, score 80 or more (8):
- XM_004949080
- XM_015276814
- XM_015276816
- XM_015279419
- XM_015279420
- XM_015290433
- XM_015294053
- XM_420549
